Organism: Homo sapiens
Source: MSigDB 2026.2.Hs, GO biological process

Members (99):
- ECT2 (epithelial cell transforming 2)
- SNX18 (sorting nexin 18)
- USP6NL (USP6 N-terminal like)
- SYDE1 (synapse defective Rho GTPase activating protein 1)
- RAPGEF3 (Rap guanine nucleotide exchange factor 3)
- DOCK9 (dedicator of cytokinesis 9)
- RALGAPA2 (Ral GTPase activating protein catalytic subunit alpha 2)
- ADCYAP1 (adenylate cyclase activating polypeptide 1)
- ARHGAP42 (Rho GTPase activating protein 42)
- PRELID1 (PRELI domain containing 1)
- RASGRP2 (RAS guanyl releasing protein 2)
- ABR (ABR activator of RhoGEF and GTPase)
- RGS7 (regulator of G protein signaling 7)
- RAB11FIP2 (RAB11 family interacting protein 2)
- ITGB1 (integrin subunit beta 1)
- APC2 (APC regulator of Wnt signaling pathway 2)
- MTMR9 (myotubularin related protein 9)
- NTRK1 (neurotrophic receptor tyrosine kinase 1)
- CORO1C (coronin 1C)
- ITGA6 (integrin subunit alpha 6)
- MTSS2 (MTSS I-BAR domain containing 2)
- CHP2 (calcineurin like EF-hand protein 2)
- SEMG2 (semenogelin 2)
- FGFR1 (fibroblast growth factor receptor 1)
- ASAP3 (ArfGAP with SH3 domain, ankyrin repeat and PH domain 3)
- RAP1GAP (RAP1 GTPase activating protein)
- RAPGEF2 (Rap guanine nucleotide exchange factor 2)
- USP17L2 (ubiquitin specific peptidase 17 like family member 2)
- PNLIP (pancreatic lipase)
- SGSM3 (small G protein signaling modulator 3)
- SEMA4D (semaphorin 4D)
- TSC1 (TSC complex subunit 1)
- RHOA (ras homolog family member A)
- MMUT (methylmalonyl-CoA mutase)
- NDEL1 (nudE neurodevelopment protein 1 like 1)
- RGS1 (regulator of G protein signaling 1)
- SEMG1 (semenogelin 1)
- EVI5 (ecotropic viral integration site 5)
- SCRIB (scribble planar cell polarity protein)
- NET1 (neuroepithelial cell transforming 1)
- RGS6 (regulator of G protein signaling 6)
- RIC1 (RIC1 partner of RAB6A GEF complex)
- RGS8 (regulator of G protein signaling 8)
- THY1 (Thy-1 cell surface antigen)
- RACK1 (receptor for activated C kinase 1)
- RALGAPB (Ral GTPase activating protein non-catalytic subunit beta)
- DAB2IP (DAB2 interacting protein)
- PLXNB1 (plexin B1)
- SNX9 (sorting nexin 9)
- PSENEN (presenilin enhancer, gamma-secretase subunit)
- RASGRP1 (RAS guanyl releasing protein 1)
- ODAM (odontogenic, ameloblast associated)
- RHOG (ras homolog family member G)
- TANK (TRAF family member associated NFKB activator)
- S100A10 (S100 calcium binding protein A10)
- ALS2 (alsin Rho guanine nucleotide exchange factor ALS2)
- PLIN5 (perilipin 5)
- RAPGEF1 (Rap guanine nucleotide exchange factor 1)
- SIPA1L1 (signal induced proliferation associated 1 like 1)
- GRN (granulin precursor)
- PLA2G5 (phospholipase A2 group V)
- RTN4R (reticulon 4 receptor)
- DOCK8 (dedicator of cytokinesis 8)
- EZH2 (enhancer of zeste 2 polycomb repressive complex 2 subunit)
- NF1 (neurofibromin 1)
- TBC1D2 (TBC1 domain family member 2)
- TBC1D20 (TBC1 domain family member 20)
- BCR (BCR activator of RhoGEF and GTPase)
- DOCK11 (dedicator of cytokinesis 11)
- RAP1A (RAP1A, member of RAS oncogene family)
- RGS16 (regulator of G protein signaling 16)
- EVI5L (ecotropic viral integration site 5 like)
- RGS10 (regulator of G protein signaling 10)
- RGP1 (RGP1 partner of RAB6A GEF complex)
- DOCK10 (dedicator of cytokinesis 10)
- RALGAPA1 (Ral GTPase activating protein catalytic subunit alpha 1)
- FGFR2 (fibroblast growth factor receptor 2)
- VSIR (V-set immunoregulatory receptor)
- RCN3 (reticulocalbin 3)
- SH3BP1 (SH3 domain binding protein 1)
- SNX13 (sorting nexin 13)
- RALBP1 (ralA binding protein 1)
- TBC1D30 (TBC1 domain family member 30)
- SYDE2 (synapse defective Rho GTPase homolog 2)
- BCAR3 (BCAR3 adaptor protein, NSP family member)
- CCDC125 (coiled-coil domain containing 125)
- SRGAP2 (SLIT-ROBO Rho GTPase activating protein 2)
- ARHGEF16 (Rho guanine nucleotide exchange factor 16)
- ARAP1 (ArfGAP with RhoGAP domain, ankyrin repeat and PH domain 1)
- PRTN3 (proteinase 3)
- FGFR3 (fibroblast growth factor receptor 3)
- RANGAP1 (Ran GTPase activating protein 1)
- PRSS22 (serine protease 22)
- TBC1D7 (TBC1 domain family member 7)
- BMP2 (bone morphogenetic protein 2)
- RHOC (ras homolog family member C)
- ARHGAP11A (Rho GTPase activating protein 11A)
- ZC3H15 (zinc finger CCCH-type containing 15)
- CR1 (complement C3b/C4b receptor 1 (Knops blood group))

Gene set: GOBP_POSITIVE_REGULATION_OF_HYDROLASE_ACTIVITY
positive regulation of hydrolase activity
Exact source: GO:0051345
